3'-flap endonuclease activity
Sus scrofa, Gene Ontology annotations

Catalysis of the cleavage of a 3' flap structure in DNA, but not other DNA structures; processes the 3' ends of Okazaki fragments in lagging strand DNA synthesis.

Identifier: GO:0048257
Synonyms: 3' flap endonuclease activity
Parent terms: is a DNA endonuclease activity, producing 3'-phosphomonoesters; is a flap endonuclease activity
Aspect: molecular function
Evidence codes: IEA electronic annotation

Genes annotated directly (1):
- MUS81 (MUS81 structure-specific endonuclease subunit): enables, IEA
